# actomyosin structure organization

Organism: Candida albicans SC5314
Source: Gene Ontology annotations
Aspect: biological process
Evidence codes: IBA biological aspect of ancestor

A process that is carried out at the cellular level which results in the assembly, arrangement of constituent parts, or disassembly of cytoskeletal structures containing both actin and myosin or paramyosin. The myosin may be organized into filaments.

Genes annotated directly (1):
- CAALFM_C503370CA (uncharacterized protein): involved in, IBA

Further genes annotated to more specific terms (17):
BNI1 BNR1 CAALFM_C106700WA CAALFM_C401950WA CAALFM_CR01180WA CDC11 CDC14 COF1 IQG1 MLC1 MYO1 RVS161 SAC6 SEP7 SPR28 TPM2 WAL1

Identifier: GO:0031032
Synonyms: actomyosin organization; actomyosin structure organisation
Parent terms: is a actin cytoskeleton organization
Child terms with annotated genes: actomyosin contractile ring organization (17)
